# SERPING1

Organism: Homo sapiens
Source: Harmonizome dataset Pathway Commons Protein-Protein Interactions
Set type: interacting protein
Association: protein-protein associations from low-throughput or high-throughput protein-protein interaction data
Measurement: association by data aggregation

serpin peptidase inhibitor, clade G (C1 inhibitor), member 1. This gene encodes a highly glycosylated plasma protein involved in the regulation of the complement cascade. Its protein inhibits activated C1r and C1s of the first complement component and thus regulates complement activation. Deficiency of this protein is associated with hereditary angioneurotic oedema (HANE). Alternative splicing results in multiple transcript variants encoding the same isoform. [provided by RefSeq, Jul 2008] (NCBI Entrez Gene Database, 710)

Genes (138):
- ADRA1B (adrenoceptor alpha 1B)
- AGA (aspartylglucosaminidase)
- AHSG (alpha 2-HS glycoprotein)
- ALB (albumin)
- AMPD3 (adenosine monophosphate deaminase 3)
- AP1M1 (adaptor related protein complex 1 subunit mu 1)
- AP4E1 (adaptor related protein complex 4 subunit epsilon 1)
- APOA1 (apolipoprotein A1)
- APOA2 (apolipoprotein A2)
- APOA4 (apolipoprotein A4)
- APOC1 (apolipoprotein C1)
- APOC2 (apolipoprotein C2)
- APOC3 (apolipoprotein C3)
- APOE (apolipoprotein E)
- ATM (ATM serine/threonine kinase)
- BAG6 (BAG cochaperone 6)
- C1R (complement C1r)
- C1S (complement C1s)
- CABLES1 (Cdk5 and Abl enzyme substrate 1)
- CACNA1I (calcium voltage-gated channel subunit alpha1 I)
- CAMTA1 (calmodulin binding transcription activator 1)
- CDC45 (cell division cycle 45)
- CDCP1 (CUB domain containing protein 1)
- CEP44 (centrosomal protein 44)
- CFB (complement factor B)
- CFD (complement factor D)
- CFH (complement factor H)
- CHKB (choline kinase beta)
- CLCA2 (chloride channel accessory 2)
- CNOT1 (CCR4-NOT transcription complex subunit 1)
- CRB1 (crumbs cell polarity complex component 1)
- CROT (carnitine O-octanoyltransferase)
- CST3 (cystatin C)
- DCD (dermcidin)
- DDB1 (damage specific DNA binding protein 1)
- DERL1 (derlin 1)
- DGKG (diacylglycerol kinase gamma)
- DICER1 (dicer 1, ribonuclease III)
- DMD (dystrophin)
- ELANE (elastase, neutrophil expressed)
- ENO1 (enolase 1)
- EXOC6 (exocyst complex component 6)
- F2 (coagulation factor II, thrombin)
- F7 (coagulation factor VII)
- FGA (fibrinogen alpha chain)
- FN1 (fibronectin 1)
- GABBR1 (gamma-aminobutyric acid type B receptor subunit 1)
- GARIN5B (golgi associated RAB2 interactor family member 5B)
- GCN1 (GCN1 activator of EIF2AK4)
- GFAP (glial fibrillary acidic protein)
- GJC2 (gap junction protein gamma 2)
- GRAP2 (GRB2 related adaptor protein 2)
- GSN (gelsolin)
- HNF1A (HNF1 homeobox A)
- HNF4A (hepatocyte nuclear factor 4 alpha)
- HP (haptoglobin)
- HPX (hemopexin)
- IGDCC4 (immunoglobulin superfamily DCC subclass member 4)
- IGHG1 (immunoglobulin heavy constant gamma 1 (G1m marker))
- IGKC (immunoglobulin kappa constant)
- ITGA2 (integrin subunit alpha 2)
- ITGB5 (integrin subunit beta 5)
- ITIH1 (inter-alpha-trypsin inhibitor heavy chain 1)
- JARID2 (jumonji and AT-rich interaction domain containing 2)
- KCNMA1 (potassium calcium-activated channel subfamily M alpha 1)
- KIAA0232 (KIAA0232)
- KLK3 (kallikrein related peptidase 3)
- KRT1 (keratin 1)
- KRT10 (keratin 10)
- KRT13 (keratin 13)
- KRT14 (keratin 14)
- KRT16 (keratin 16)
- KRT5 (keratin 5)
- KRT6A (keratin 6A)
- KRT6B (keratin 6B)
- KRT9 (keratin 9)
- LAT (linker for activation of T cells)
- LDB3 (LIM domain binding 3)
- MASP1 (MBL associated serine protease 1)
- MASP2 (MBL associated serine protease 2)
- MIA2 (MIA SH3 domain ER export factor 2)
- MYL4 (myosin light chain 4)
- MYLK3 (myosin light chain kinase 3)
- NCOA3 (nuclear receptor coactivator 3)
- NLRC4 (NLR family CARD domain containing 4)
- NPHS1 (NPHS1 adhesion molecule, nephrin)
- NR4A1 (nuclear receptor subfamily 4 group A member 1)
- OBSL1 (obscurin like cytoskeletal adaptor 1)
- ONECUT1 (one cut homeobox 1)
- OR2T6 (olfactory receptor family 2 subfamily T member 6)
- OR3A2 (olfactory receptor family 3 subfamily A member 2)
- OR8D2 (olfactory receptor family 8 subfamily D member 2)
- PALB2 (partner and localizer of BRCA2)
- PCDH1 (protocadherin 1)
- PCED1B (PC-esterase domain containing 1B)
- PDE4B (phosphodiesterase 4B)
- PDZRN4 (PDZ domain containing ring finger 4)
- PEG3 (paternally expressed 3)
- PF4V1 (platelet factor 4 variant 1)
- PHC3 (polyhomeotic homolog 3)
- PLA2G4F (phospholipase A2 group IVF)
- PLAG1 (PLAG1 zinc finger)
- PLAT (plasminogen activator, tissue type)
- PLG (plasminogen)
- PPBP (pro-platelet basic protein)
- PRSS3 (serine protease 3)
- QTRT2 (queuine tRNA-ribosyltransferase accessory subunit 2)
- RANBP2 (RAN binding protein 2)
- RANBP3 (RAN binding protein 3)
- RESF1 (retroelement silencing factor 1)
- RLF (RLF zinc finger)
- RYR2 (ryanodine receptor 2)
- SACS (sacsin molecular chaperone)
- SCAF1 (SR-related CTD associated factor 1)
- SCN5A (sodium voltage-gated channel alpha subunit 5)
- SELE (selectin E)
- SELP (selectin P)
- SETX (senataxin)
- SGO2 (shugoshin 2)
- SH3BP5 (SH3 domain binding protein 5)
- SLA2 (Src like adaptor 2)
- SLC1A5 (solute carrier family 1 member 5)
- SLC25A13 (solute carrier family 25 member 13)
- SLC9A8 (solute carrier family 9 member A8)
- SORBS3 (sorbin and SH3 domain containing 3)
- SPAST (spastin)
- SPATA31A7 (SPATA31 subfamily A member 7)
- ST13 (ST13 Hsp70 interacting protein)
- THRAP3 (thyroid hormone receptor associated protein 3)
- TIAM1 (TIAM Rac1 associated GEF 1)
- TLN2 (talin 2)
- TRAPPC11 (trafficking protein particle complex subunit 11)
- TSC22D1 (TSC22 domain family member 1)
- TTN (titin)
- TTPAL (alpha tocopherol transfer protein like)
- TTR (transthyretin)
- ZNF232 (zinc finger protein 232)
- ZNF292 (zinc finger protein 292)

Link: http://www.ncbi.nlm.nih.gov/gene/710
